Organism: Homo sapiens
Source: miEAA, GO Annotations indirect mature

microRNAs (198):
hsa-miR-1-3p, hsa-miR-106b-5p, hsa-miR-1226-5p, hsa-miR-1228-3p, hsa-miR-1233-5p, hsa-miR-1237-3p, hsa-miR-1237-5p, hsa-miR-1248, hsa-miR-1249-5p, hsa-miR-1250-3p, hsa-miR-1251-3p, hsa-miR-125a-5p, hsa-miR-1273h-5p, hsa-miR-1275, hsa-miR-1277-5p, hsa-miR-128-3p, hsa-miR-129-1-3p, hsa-miR-129-2-3p, hsa-miR-1298-3p, hsa-miR-142-3p, hsa-miR-149-3p, hsa-miR-150-5p, hsa-miR-153-5p, hsa-miR-17-5p, hsa-miR-185-5p,
hsa-miR-186-5p, hsa-miR-190a-3p, hsa-miR-191-5p, hsa-miR-1914-5p, hsa-miR-203a-3p, hsa-miR-204-3p, hsa-miR-20a-5p, hsa-miR-20b-5p, hsa-miR-2116-3p, hsa-miR-214-3p, hsa-miR-218-1-3p, hsa-miR-218-5p, hsa-miR-221-3p, hsa-miR-224-5p, hsa-miR-2276-5p, hsa-miR-2277-3p, hsa-miR-2355-3p, hsa-miR-25-3p, hsa-miR-29a-3p, hsa-miR-302c-3p, hsa-miR-30b-3p, hsa-miR-3124-3p, hsa-miR-3178, hsa-miR-3191-5p, hsa-miR-3192-5p,
hsa-miR-3194-5p, hsa-miR-32-5p, hsa-miR-323b-5p, hsa-miR-326, hsa-miR-328-5p, hsa-miR-329-3p, hsa-miR-330-5p, hsa-miR-342-3p, hsa-miR-361-5p, hsa-miR-3614-5p, hsa-miR-3616-3p, hsa-miR-362-3p, hsa-miR-363-3p, hsa-miR-3655, hsa-miR-3662, hsa-miR-3665, hsa-miR-367-3p, hsa-miR-3689a-3p, hsa-miR-3689b-3p, hsa-miR-3689c, hsa-miR-377-3p, hsa-miR-378a-5p, hsa-miR-3941, hsa-miR-410-5p, hsa-miR-4279,
hsa-miR-4285, hsa-miR-4313, hsa-miR-4314, hsa-miR-4325, hsa-miR-433-5p, hsa-miR-4433a-5p, hsa-miR-4433b-5p, hsa-miR-4436b-3p, hsa-miR-4447, hsa-miR-4469, hsa-miR-4472, hsa-miR-4479, hsa-miR-4488, hsa-miR-450b-5p, hsa-miR-4525, hsa-miR-4534, hsa-miR-4632-5p, hsa-miR-4646-3p, hsa-miR-4646-5p, hsa-miR-4650-5p, hsa-miR-4661-3p, hsa-miR-4662a-5p, hsa-miR-4665-5p, hsa-miR-4667-3p, hsa-miR-4688,
hsa-miR-4691-3p, hsa-miR-4697-5p, hsa-miR-4713-5p, hsa-miR-4723-5p, hsa-miR-4726-3p, hsa-miR-4728-5p, hsa-miR-4736, hsa-miR-4778-3p, hsa-miR-4779, hsa-miR-4789-5p, hsa-miR-486-3p, hsa-miR-494-5p, hsa-miR-5010-5p, hsa-miR-5011-5p, hsa-miR-505-5p, hsa-miR-511-3p, hsa-miR-518a-5p, hsa-miR-518c-5p, hsa-miR-5193, hsa-miR-519d-3p, hsa-miR-520f-3p, hsa-miR-526b-5p, hsa-miR-527, hsa-miR-532-3p, hsa-miR-542-3p,
hsa-miR-548aw, hsa-miR-548az-5p, hsa-miR-548n, hsa-miR-548t-5p, hsa-miR-5580-3p, hsa-miR-5696, hsa-miR-5698, hsa-miR-574-5p, hsa-miR-578, hsa-miR-579-3p, hsa-miR-589-3p, hsa-miR-603, hsa-miR-6075, hsa-miR-6077, hsa-miR-619-5p, hsa-miR-625-5p, hsa-miR-627-3p, hsa-miR-642a-5p, hsa-miR-6500-3p, hsa-miR-6506-5p, hsa-miR-6512-3p, hsa-miR-664b-3p, hsa-miR-6720-5p, hsa-miR-6721-5p, hsa-miR-6734-5p,
hsa-miR-6735-5p, hsa-miR-6743-5p, hsa-miR-6749-3p, hsa-miR-6755-5p, hsa-miR-676-3p, hsa-miR-6764-3p, hsa-miR-6778-5p, hsa-miR-6779-5p, hsa-miR-6780a-5p, hsa-miR-6785-5p, hsa-miR-6791-3p, hsa-miR-6797-5p, hsa-miR-6799-5p, hsa-miR-6804-5p, hsa-miR-6807-5p, hsa-miR-6814-5p, hsa-miR-6824-3p, hsa-miR-6825-5p, hsa-miR-6829-3p, hsa-miR-6834-5p, hsa-miR-6840-3p, hsa-miR-6849-3p, hsa-miR-6858-3p, hsa-miR-6867-5p, hsa-miR-6868-3p,
hsa-miR-6870-5p, hsa-miR-6879-5p, hsa-miR-6883-5p, hsa-miR-6885-5p, hsa-miR-6887-3p, hsa-miR-6892-3p, hsa-miR-7-5p, hsa-miR-7106-5p, hsa-miR-7111-5p, hsa-miR-7150, hsa-miR-758-5p, hsa-miR-765, hsa-miR-7703, hsa-miR-7843-5p, hsa-miR-8082, hsa-miR-8485, hsa-miR-92a-1-5p, hsa-miR-92a-2-5p, hsa-miR-92a-3p, hsa-miR-92b-3p, hsa-miR-93-5p, hsa-miR-9500, hsa-miR-98-5p

microRNA set: dendritic spine development (GO:0060996)
